microRNA set: negative adaptation of signaling pathway (GO:0022401)
Species: Homo sapiens
Database: miEAA, GO Annotations indirect mature

microRNAs (2):
- hsa-miR-192-5p
- hsa-miR-215-5p
